regulation of transcription from RNA polymerase II promoter in response to stress
Homo sapiens, miEAA, miRPathDB GO Biological process mature

microRNAs (12):
- hsa-miR-191-5p
- hsa-miR-429
- hsa-miR-199a-5p
- hsa-miR-425-3p
- hsa-miR-185-5p
- hsa-miR-92a-3p
- hsa-miR-200c-3p
- hsa-miR-331-3p
- hsa-miR-16-5p
- hsa-miR-324-5p
- hsa-miR-574-3p
- hsa-miR-200b-3p
